Organism: Macaca mulatta
Source: Gene Ontology annotations
Aspect: biological process
Evidence codes: IBA biological aspect of ancestor

Genes annotated directly (1):
- INSC (INSC spindle orientation adaptor protein): involved in, IBA

GO term: regulation of asymmetric cell division
Any process that modulates the frequency, rate or extent of asymmetric cell division.
Identifier: GO:0009786
Parent terms: is a regulation of cell division
Regulates: regulates asymmetric cell division
